AASDH (Homo sapiens): relations recorded in curated interaction databases

AASDH interacts with EGFR (BioGRID) [PMID 28065597]; GORASP1 (IntAct/BioGRID) [PMID 28514442, 33961781]; GPSM2 (IntAct/BioGRID) [PMID 26496610]; KRT40 (BioGRID) [PMID 33961781]; PSME1 (BioGRID) [PMID 33961781]; RNF113A (IntAct/BioGRID) [PMID 28514442, 33961781]; RPL36 (IntAct/BioGRID) [PMID 30021884]; SNRNP40 (BioGRID) [PMID 37689310]; TKT (IntAct/BioGRID) [PMID 28514442]; ZNF174 (BioGRID) [PMID 33961781].